Organism: Caenorhabditis elegans
Source: Alliance of Genome Resources disease annotations
Evidence codes: IEA electronic annotation

Associated genes (9):
- asic-1 (Degenerin-like protein asic-1): implicated via orthology, IEA based on Scnn1b (Mmu), Scnn1g (Mmu)
- asic-2 (Degenerin-like protein asic-2): implicated via orthology, IEA based on Scnn1b (Mmu), Scnn1g (Mmu)
- deg-1 (Degenerin deg-1): implicated via orthology, IEA based on Scnn1b (Mmu), Scnn1g (Mmu)
- del-1 (Amiloride-sensitive sodium channel subunit alpha;Degenerin del-1): implicated via orthology, IEA based on Scnn1b (Mmu), Scnn1g (Mmu)
- del-4 (Amiloride-sensitive sodium channel): implicated via orthology, IEA based on Scnn1b (Mmu), Scnn1g (Mmu)
- mec-10 (Degenerin mec-10): implicated via orthology, IEA based on Scnn1b (Mmu), Scnn1g (Mmu)
- mec-4 (Degenerin mec-4): implicated via orthology, IEA based on Scnn1b (Mmu), Scnn1g (Mmu)
- unc-105 (Degenerin-like protein unc-105): implicated via orthology, IEA based on Scnn1b (Mmu), Scnn1g (Mmu)
- unc-8 (Degenerin unc-8): implicated via orthology, IEA based on Scnn1b (Mmu), Scnn1g (Mmu)

Disease: autosomal recessive pseudohypoaldosteronism type 1
A pseudohypoaldosteronism characterized by enal salt wasting and high concentrations of sodium in sweat, stool, and saliva that has material basis in homozygous or compound heterozygous mutation in any one of 3 genes encoding subunits of the epithelial sodium channel (ENaC): SCNN1A, SCNN1B, or SCNN1G.
Identifier: DOID:0060854
Synonyms: autosomal recessive PHA 1; autosomal recessive pseudohypoaldosteronism type I; PHA1B; recessive pseudohypoaldosteronism type I
Parent terms: is a autosomal recessive disease; is a pseudohypoaldosteronism
